muramyl dipeptide binding
Canis lupus familiaris, Gene Ontology annotations

Interacting selectively and non-covalently, in a non-covalent manner, with muramyl dipeptide; muramyl dipeptide is derived from peptidoglycan.

Identifier: GO:0032500
Parent terms: is a monocarboxylic acid binding; is a carbohydrate derivative binding
Aspect: molecular function
Evidence codes: IEA electronic annotation

Genes annotated directly (1):
- NOD2 (nucleotide binding oligomerization domain containing 2): enables, IEA
